Organism: Mus musculus
Source: miEAA, NPInter mature

microRNAs (6):
- mmu-miR-19a-3p
- mmu-miR-153-3p
- mmu-miR-134-5p
- mmu-miR-19b-3p
- mmu-miR-33-5p
- mmu-miR-369-3p

microRNA set: NONMMUG033160
